Organism: Canis lupus familiaris
Source: Gene Ontology annotations
Aspect: biological process
Evidence codes: IBA biological aspect of ancestor; IEA electronic annotation

Genes annotated directly (3):
- LMNA (lamin A/C): involved in, IBA; IEA
- LMNB1 (lamin B1): involved in, IBA; IEA
- LMNB2 (lamin B2): involved in, IBA; IEA

GO term: nuclear pore localization
Any process in which nuclear pores are transported to, or maintained in, a specific location.
Identifier: GO:0051664
Synonyms: establishment and maintenance of nuclear pore localization; nuclear pore localisation
Parent terms: is a nucleus organization; is a protein-containing complex localization; is a localization within membrane
